Organism: Homo sapiens
Source: Enrichr library Rare Diseases GeneRIF ARCHS4 Predictions
Set type: genes associated with a disease
Resource: https://www.ncbi.nlm.nih.gov/gene/about-generif

Genes (200):
ACE2 ACSL5 AGR3 AKAP19 AMN ANXA3 ANXA4 AOC1 AP1M2 APOBEC1 AQP10 ARHGAP18 ARHGEF5 ATP8B1 B3GNT3 BCL10 BEND2 BTNL3 BTNL8 CABP5 CAVIN2 CD2AP CD46 CDH1 CDH17
CDHR2 CDHR5 CDX1 CDX2 CGN CHP1 CHP2 CLCA1 CLDN4 CLDN7 CLRN3 CMPK1 CPO CSNK1A1 CTTN CXCR2P1 CYP4F12 DAPP1 DDX11L10 DDX11L9 DPEP1 DSG2 EHF ELF3 ELOVL7
ENKUR ENPEP ENTPD8 EPB41L4B EPCAM EPS8L3 ESRP1 F11R FABP1 FABP2 FABP6 FAM3B FAM3D FUT3 FXYD3 GALNT3 GBA3 GP6 GP9 GPA33 GPR160 GRAP2 GRB14 GRHL2 GSTA6P
GUCA2A GUCA2B GUCY2C H2AC6 HHLA2 HIGD1A HNF4A HNF4G HPGD HTATIP2 INAVA ISX ITLN2 KLF5 KRT20 LEPROT LGALS4 LIMS1 MALL MALRD1 MAOA MAP3K7CL MEP1A MEP1B MIER1
MINDY1 MIR1199 MISP MOGAT2 MPIG6B MTMR11 MTTP MUC13 MUC17 MYH14 MYL12B MYO1A MYO1D MYO5B MYO5C NAT8B NCOA4 NHERF4 NR1H4 NT5C3A OAT OCLN PBLD PDCD10 PDLIM1
PDZK1IP1 PF4 PF4V1 PHGR1 PLS1 POF1B PPBP PPBPP2 PPP1CB PRAP1 PRELID3B PRR15 PRR15L PRSS8 PTPRH RAB11FIP1 RAB25 RAB27B RBM47 RBP2 RGS18 RNF128 RP11-1180F24.1 RP11-544M22.13 RP11-578F21.9
RUFY1 SACK1B SCGB1C1 SCGB1C2 SDCBP2 SGMS2 SH3BGRL2 SI SLC10A2 SLC12A2 SLC13A2 SLC15A1 SLC23A1 SLC39A5 SLC40A1 SLC44A4 SLC51B SLC5A1 SLC6A19 SLC7A9 SMIM22 SMIM5 SMPDL3A SNAP23 SPINT1
SPOPL ST14 ST6GALNAC1 TDP2 TFF3 TJP3 TMBIM6 TMEM40 TMEM45B TMEM54 TMIGD1 TMOD3 TOM1L1 TREML1 TRIM40 TSPAN8 TUBB1 TWF1 UGT2A3 USH1C VSIG2 XPNPEP2 ZFAND1 ZG16 ZNF185

Gene list: Microvillus inclusion disease
